Disease: developmental and epileptic encephalopathy 95
Species: Rattus norvegicus
Database: Rat Genome Database disease ontology annotations
Description: A developmental and epileptic encephalopathy characterized by severely impaired global development, hypotonia, weakness, ataxia, coarse facial features, and intractable seizures that has material basis in homozygous or compound heterozygous mutation in the PIGS gene on chromosome 17q11.
Identifier: DOID:0070382
Synonyms: DEE95; early infantile epileptic encephalopathy 95; glycosylphosphatidylinositol biosynthesis defect 18; GPIBD18; GPI biosynthesis defect-18; PIGS-RELATED CONDITION
Parent terms: is a autosomal recessive disease; is a developmental and epileptic encephalopathy; is a Glycosylphosphatidylinositol Deficiency
Evidence codes: ISO sequence orthology

Genes annotated directly (1):
- Pigs (phosphatidylinositol glycan anchor biosynthesis, class S): ISO from OMIM; ISO from ClinVar PMID:25741868
